# NGFR

Organism: Homo sapiens
Source: Harmonizome dataset Pathway Commons Protein-Protein Interactions
Set type: interacting protein
Association: protein-protein associations from low-throughput or high-throughput protein-protein interaction data
Measurement: association by data aggregation

nerve growth factor receptor. Nerve growth factor receptor contains an extracellular domain containing four 40-amino acid repeats with 6 cysteine residues at conserved positions followed by a serine/threonine-rich region, a single transmembrane domain, and a 155-amino acid cytoplasmic domain. The cysteine-rich region contains the nerve growth factor binding domain. [provided by RefSeq, Jul 2008] (NCBI Entrez Gene Database, 4804)

Genes (88):
ADAM17, ANXA7, APH1A, APH1B, APP, BEX1, BEX3, BFAR, CASP2, CASP3, CASP6, CAV1, CD80, CDC42, CDKN1A, CHUK, CYCS, FSCN1, GRB2, H2AX, IKBKB, IKBKG, IL2, KIDINS220, LINGO1,
MAG, MAGED1, MAGEH1, MAPK1, MAPK10, MAPK3, MAPK8, MAPK9, MYCN, MYD88, NCSTN, NDN, NFKB1, NFKBIA, NFKBIB, NGF, NSMCE3, NTF3, NTF4, NTRK1, NTRK2, NTRK3, PIAS2, PIK3CA, PIK3R1,
PRDM4, PRKACB, PRKCG, PSEN2, PSENEN, PTPN13, RAC1, RANBP9, RCC1, RELA, RIPK2, RPN2, RTN4R, SALL2, SHC1, SMN2, SMPD2, SORT1, SP1, SQSTM1, STMN2, TCF19, TK1, TP53, TRA2B,
TRADD, TRAF1, TRAF2, TRAF3, TRAF4, TRAF5, TRAF6, TRIM37, TSC1, TTR, UBC, UFD1, ZNF274

Link: http://www.ncbi.nlm.nih.gov/gene/4804
